# CHCHD3 (coiled-coil-helix-coiled-coil-helix domain containing 3)

Organism: Homo sapiens
Source: ChEA3 tissue library, pancreas
Content: genes co-expressed with the factor in samples of this tissue

Co-expressed genes (300):
C1QBP EIF3M COPS3 ACTL6A PSMG1 CDK7 MRPL39 MRPL15 UMPS TIMM8A MRPS9 RPP40 NUP37 CPSF3 PSMD14 SLC25A5 MRPL3 NPM1 EBNA1BP2 MIS18A PBK BRIX1 PSMA2 MRPS30 NIFK
MRPS22 SNRNP40 RFC3 PHB1 NIF3L1 HAUS1 UTP15 CCT8 ORC5 RAN PAK1IP1 ORC3 GLMN RPF2 WDR12 GLO1 C5orf34 MRPL58 NUP35 CDC123 CHCHD4 CACYBP GLRX3 MND1 CYCS
PTTG1 PPIH NME1 NIP7 COPS8 FASTKD3 MAD2L1 THOC3 MRPL19 PDHA1 TIMM17A GCSHP5 RFC4 ILF2 KNSTRN NOL11 EIF4A3 FARSB DDX47 SDHB MAIP1 CCT4 KPNA2 KATNA1 TAF9
TXNDC9 PPIA CCNB2 HPRT1 CKS2 SUV39H2 PMS2P10 PARPBP MRPL35 PSMA5 RUVBL1 ZC3HC1 TRMT10C PEX3 FAM216A PSMA4 EIF3I CCNB1 LYAR TFAM TIMCC HAT1 CENPN NPM1P9 CENPW
GGCT FBXO5 TIMM23 PSMD4 C6orf52 YARS2 PNO1 GPN1 SNX7 LSM12 SRSF7 DKC1 EIF2S1 COQ3 PDCL3 CKS1B MRPL47 CDC23 NEK2 HSPE1 APOBEC3B PMS2P1 LRR1 HSPA14 RFC2
FH BTF3 NAE1 PSMA1 AIFM1 RTN4IP1 MRPS35 PWP1 GTF2H2C_2 SNRPC PDCD2L VPS26A AK6 MALSU1 PINX1 PDE6D ASF1A PBDC1 PRDX1 ITGB1BP1 PRPS2 PSMC2 PCNA VDAC1 GRPEL1
POC5 BCCIP PDZD11 PHAX NUDT19 MRPL37 CAPZA1 CNOT9 DPM1 STOML2 TMA16 CDC25C NOP16 RBBP7 INTS13 ADSL GLA ZNF30 TIPRL SSB UCHL5 COQ2 HCCS SF3B6 CCT5
H2AZ1 RPS7P1 ERCC8 ATP5PO WDR53 SDHAF3 CENPQ CDC20P1 PSMB7 TRMT61B NUDT1 EEF1E1 RIDA DAP3 PDCD5 UBE2E3 NDC80 TFB2M TCP1 MIX23 NPM1P6 ADK NPM1P21 NUF2 BUB3
LIN9 SNRPD1 PDHX POLE3 PIMREG DCAF13 MTERF3 NOG RARS1 MRPL9 PSMD12 CDKN3 MRPS17 UTP18 EEF1E1P1 DARS1 TIMM21 RDM1 MTCH2 DBF4 ANP32E MCTS1 CHAC2 PRMT3 MRM2
MTFR2 UBE2C RANBP1 AUNIP MDH1 VTA1 SMS UQCRH TMEM177 POP4 MRPL18 SF3A3 SFR1 MRPL30 TOMM5 TPRKB DCUN1D5 SDHD SAAL1 NKX2-5 MRPS23 PPIL1 ATP1B3 DRG1 SLC66A1LP
RP3-461F17.3 PSMA6 NCBP2 PDSS1 OLA1 OIP5 LTV1 PSMD10 XTBD1 IPO11 TBCE NUDT5 CCNH ATP5PB SEH1L CDCA2 PSMA3 PSMD11 USP39 BFSP1 TRIM55 CETN3 BZW2 CCDC190 ARL6IP6
ECI2 AC083899.3 MB21D2 MRPL36 RP11-83M16.3 GMPS LSM5 C4orf46 MCM6 GTPBP4 NUSAP1 FAM86JP RFC5 NDUFV2P1 NOC3L RBM45 SNRPB2 TIMMDC1 SMIM15 TOMM22 CENPK POLR1F SUMO2P17 ATP5MC3 TPI1P1
